Gene set: 15355895-Table2a
Species: Homo sapiens
Database: Harmonizome dataset GeneSigDB Published Gene Signatures
Study: PMID:15355895
Link: http://genesigdb.org/genesigdb/signaturedetail.jsp?signatureId=15355895-Table2a
Set type: PubMedID
Association: gene-PubMedID associations by PubMedID of publication reporting gene signature
Measurement: association by data aggregation

Genes (26):
- CCL13 (C-C motif chemokine ligand 13)
- TMED10 (transmembrane p24 trafficking protein 10)
- FADS1 (fatty acid desaturase 1)
- GAGE12G (G antigen 12G)
- IL10RA (interleukin 10 receptor subunit alpha)
- TMX4 (thioredoxin related transmembrane protein 4)
- AREG (amphiregulin)
- ABCB1 (ATP binding cassette subfamily B member 1)
- IL9R (interleukin 9 receptor)
- PDIA6 (protein disulfide isomerase family A member 6)
- ATP4A (ATPase H+/K+ transporting subunit alpha)
- ALCAM (activated leukocyte cell adhesion molecule)
- SLC9A2 (solute carrier family 9 member A2)
- VCAN (versican)
- FOLR1 (folate receptor alpha)
- CD99 (CD99 molecule (Xg blood group))
- CCL18 (C-C motif chemokine ligand 18)
- LILRB5 (leukocyte immunoglobulin like receptor B5)
- DCN (decorin)
- VIM (vimentin)
- CTNND2 (catenin delta 2)
- SPN (sialophorin)
- CDH2 (cadherin 2)
- SCN9A (sodium voltage-gated channel alpha subunit 9)
- ACKR1 (atypical chemokine receptor 1 (Duffy blood group))
- CCRL2 (C-C motif chemokine receptor like 2)
